# GATA2 (GATA binding protein 2)

Organism: Homo sapiens
Source: ChEA3 tissue library, lung
Content: genes co-expressed with the factor in samples of this tissue

Co-expressed genes (300):
CTDSPL, SLC44A2, PDGFB, PDLIM1, KL, MYZAP, ARRB1, MAL, ESAM, KLK5, GRK5, ALPP, PPT2, TSPAN18, ARHGAP6, JPH2, EGFL7, MOB3C, EFCC1, UPK2, MTURN, CASKIN2, TMEM139, TAL1, SLC18A2,
LMO2, LRRC32, CBFA2T3, MEPCE, MAOB, GPRC5A, FAXDC2, LEPROT, PRX, MYH14, ECEL1P1, TMOD1, THAP12P8, OBSL1, HSPA12B, CAVIN2, SLC24A3, LEPR, VIPR1, NXPH3, CST5, JDP2, FOXO4, C1orf198, TOM1L2,
NXF3, MYCT1, RP11-736N17.9, SEPTIN4, RNF208, PRKAR1B, HMGA1P5, GNAQ, MTPN, SELP, FHL1, SEMA3G, RXRA, CD36, RNF11, SLC6A4, WFS1, GIPC3, PTGIS, ROBO4, NRGN, FRMD3, DAB2IP, MAB21L4, GUCY1B1,
PCNP, TRIM29, KLK7, TNXB, SNAP23, UBA7, RASIP1, LMTK1, EXOC3L1, MIR1199, ABLIM3, WBP2, TMEM278, TACSTD2, MFAP3L, TMEM204, TIMP3, RIPOR1, GNG11, GP5, SLC40A1, MMRN2, VEPH1, ANO6, MINK1,
PITPNM2, EPOR, GGTA1P, MGAT3, KRT13, MAP4K2, CACNG4, VSIG2, LGALSL, ACVRL1, SNN, ATP6V1B1, CLEC14A, STXBP6, PTPN18, SBK3, JAM3, GPR78, ABTB1, GAS2L1, GCOM1, CDH5, MIGA2, TSPAN2, MYO1C,
SLFN14, NFE2, P2RX1, MINDY1, WASF3, ARHGEF15, GATA1, ECEL1P2, STX7, EPAS1, PIEZO1, DUSP22, NOTCH4, PCP2, CMTM5, LIMS2, AQP10, MARCHF2, MTFR1L, GP6, GASK1A, MAG, RAMP2, ZBTB4, CAPN1,
SCN4B, AIF1L, GFI1B, RP11-578F21.9, HEMGN, CLEC3B, GP1BA, GNAZ, INKA1, CFAP161, ARHGAP18, KIF1C, AKAP19, PPBPP2, CLEC1B, MSRB3, GRAMD2A, PF4V1, RUFY1, ITGA2B, ACRBP, HBQ1, TMEM100, CXCR2P1, CBX7,
VGLL1, CLDN5, ADCY4, ALOX12, MPIG6B, CCDC85A, METTL21EP, PNKD, DYTN, PTP4A2P2, TMEM40, THEM5, SOX18, TSPAN33, P2RY12, PF4, BTK, SLC10A3, RGS18, PTCRA, PIP4P2, AC007906.1, INPP5A, SNCA, CPNE5,
PRKAR2B, CALCOCO1, MPP1, AGBL5, HACD4, ERG, RP11-1180F24.1, AC255361.1, KIF28P, ARAP3, PALM3, KCNK3, PTPRB, CABP5, PRELP, SSTR1, CCNY, PCDH12, RAB11B, GP9, MAP3K7CL, TREML1, GLYATL1P1, ANKRD55, RP11-142C4.5,
NAT8B, LTBP4, SEPTIN5, DAQB-143M3.10, AOC3, LY6G6F, MAX, AGPAT1, LDLRAP1, TM6SF1, MED12L, NAT2, TEK, XK, SHE, NDST1, ST8SIA6, RP3-370M22.8, LY6G6D, RILP, RGS6, DDX11L2, PVALB, TMEM140, LY6G6C,
CYYR1, DAPP1, PLEKHA8P1, CAMK2G, GRIA1, TUBA8, LIMS1, GMPR, SLCO2A1, BEND2, NLRX1, SMIM5, CETP, SRMS, BANK1, RAB11A, RAB31, MORC1, GIMAP8, ANO2, PCYT1B, TMCC2, TSPAN9, DDX11L9, DNM3,
SCGB1C2, OR2B6, DMTN, ADAMTS7P3, CR1L, PTPN12, BSDC1, LHFPL6, SCGB1C1, ZNF185, ALDH1A3, ENKUR, TRIM58, RGS10, LOXHD1, NT5M, RSU1, FAM107A, PCTP, CCDC175, GLYATL1P2, CYB5R1, BTNL9, PDE6H, SP6
